Set: positive regulation of actin filament polymerization
Species: Homo sapiens
Database: Harmonizome dataset GO Biological Process Annotations 2015
Description: Any process that activates or increases the frequency, rate or extent of actin polymerization. (Gene Ontology, GO_0030838)
Link: http://amigo.geneontology.org/amigo/term/GO:0030838
Set type: biological process

Genes (61):
- ACTR2 (actin related protein 2)
- ACTR3 (actin related protein 3)
- ACTR3B (actin related protein 3B)
- ACTR3C (actin related protein 3C)
- ALOX15 (arachidonate 15-lipoxygenase)
- ARF6 (ARF GTPase 6)
- ARPC1A (actin related protein 2/3 complex subunit 1A)
- ARPC1B (actin related protein 2/3 complex subunit 1B)
- ARPC2 (actin related protein 2/3 complex subunit 2)
- ARPC3 (actin related protein 2/3 complex subunit 3)
- ARPC5 (actin related protein 2/3 complex subunit 5)
- ARPC5L (actin related protein 2/3 complex subunit 5 like)
- BAG4 (BAG cochaperone 4)
- BAIAP2L1 (BAR/IMD domain containing adaptor protein 2 like 1)
- C15orf62 (chromosome 15 open reading frame 62)
- CARMIL1 (capping protein regulator and myosin 1 linker 1)
- CCL11 (C-C motif chemokine ligand 11)
- CCL21 (C-C motif chemokine ligand 21)
- CCL24 (C-C motif chemokine ligand 24)
- CCL26 (C-C motif chemokine ligand 26)
- CCR7 (C-C motif chemokine receptor 7)
- CDC42EP1 (CDC42 effector protein 1)
- CDC42EP2 (CDC42 effector protein 2)
- CDC42EP3 (CDC42 effector protein 3)
- CDC42EP4 (CDC42 effector protein 4)
- CDC42EP5 (CDC42 effector protein 5)
- CSF3 (colony stimulating factor 3)
- CTTN (cortactin)
- DLG1 (discs large MAGUK scaffold protein 1)
- EVL (Enah/Vasp-like)
- FER (FER tyrosine kinase)
- FMN1 (formin 1)
- GRB2 (growth factor receptor bound protein 2)
- GSN (gelsolin)
- HCK (HCK proto-oncogene, Src family tyrosine kinase)
- ICAM1 (intercellular adhesion molecule 1)
- IQGAP2 (IQ motif containing GTPase activating protein 2)
- JMY (junction mediating and regulatory protein, p53 cofactor)
- KIRREL1 (kirre like nephrin family adhesion molecule 1)
- MAP3K1 (mitogen-activated protein kinase kinase kinase 1)
- MLST8 (MTOR associated protein MLST8)
- MTOR (mechanistic target of rapamycin kinase)
- NCK1 (NCK adaptor protein 1)
- NCK2 (NCK adaptor protein 2)
- NCKAP1L (NCK associated protein 1 like)
- NPHS1 (NPHS1 adhesion molecule, nephrin)
- PFN1 (profilin 1)
- PFN2 (profilin 2)
- PRKCE (protein kinase C epsilon)
- PTK2B (protein tyrosine kinase 2 beta)
- PYCARD (PYD and CARD domain containing)
- RAC1 (Rac family small GTPase 1)
- RICTOR (RPTOR independent companion of MTOR complex 2)
- SCIN (scinderin)
- SPIRE1 (spire type actin nucleation factor 1)
- SPIRE2 (spire type actin nucleation factor 2)
- TENM1 (teneurin transmembrane protein 1)
- TRIM27 (tripartite motif containing 27)
- VASP (vasodilator stimulated phosphoprotein)
- VIL1 (villin 1)
- WASHC1 (WASH complex subunit 1)
